Macrophage (id:382)
Homo sapiens, Enrichr library HuBMAP ASCT plus B augmented w RNAseq Coexpression

Set type: marker genes of a cell type
Resource: https://hubmapconsortium.github.io/ccf-asct-reporter/

Genes (103):
HLA-DRA HLA-DPB1 LAPTM5 SPI1 TLR8 HLA-DRB1 SNX20 AIF1 CD84 CLEC12A CD163 PIK3R5 TYROBP IGSF6 ITGAM HLA-DPA1 FCER1G CYBB NCF1C LY86 CD74 HCK CD300LB CCR5 FGD2
AOAH C1orf162 CD86 PARVG CSF2RB LST1 MPEG1 EVI2B ALOX5AP NCF4 MNDA FCGR2C HK3 LYZ CD300LF LILRA1 RNASE6 CSF3R NCF2 CLEC10A CCR1 ITGAL NCF1 TAGAP AQP9
FCGR3A FCGR2B TNFRSF1B HAVCR2 NCF1B SIGLEC9 SASH3 CD4 VSIG4 CTSS LILRB4 SLA CD300C CD14 LRRC25 LCP2 ITGAX ITGB2 NFAM1 MS4A6A FPR1 JAML FGL2 BIN2 SIGLEC7
CLEC7A PTPRC HLA-DMB GIMAP5 SIGLEC1 P2RY13 LILRB1 CSF1R MYO1F MS4A7 IL10RA MS4A14 MS4A4A DPEP2 CD48 C3AR1 DOK2 WDFY4 GIMAP8 LSP1 FGR CD300A GIMAP4 CYTH4 PLEK
LILRB2 CD53 LAIR1
